Organism: Caenorhabditis elegans
Source: Alliance of Genome Resources curated wild-type expression

Genes expressed here (7):
- hlh-2 (Helix-loop-helix protein hlh-2): (Nematoda Life Stage, in situ reporter) PMID:26073017
- ngn-1 (Helix-loop-helix protein ngn-1): (embryo Ce, in situ reporter) PMID:34854469
- sys-1 (Beta-catenin homolog sys-1): (Nematoda Life Stage, in situ reporter) PMID:26073017
- ten-1 (EGF-like domain-containing protein;Teneurin-1;Tox-GHH domain-containing protein): (Nematoda Life Stage, in situ reporter) PMID:15936327
- egl-18 (Putative transcription factor egl-18): (Nematoda Life Stage, in situ reporter) PMID:11532911
- hlh-16 (BHLH domain-containing protein): (Nematoda Life Stage, in situ reporter) PMID:26073017
- elt-6 (Transcription factor elt-6): (Nematoda Life Stage, in situ reporter) PMID:11532911

Structure: ABplpapaap
embryonic cell
Identifier: WBbt:0006403
Parent terms: is a embryonic cell
